Organism: Homo sapiens
Source: Human Phenotype Ontology gene annotations

Genes with this phenotype in their diseases (19):
- SH2D1A (SH2 domain containing 1A): X-linked lymphoproliferative disease due to SH2D1A deficiency (OMIM:308240)
- PTCRA (pre T cell antigen receptor alpha): immunodeficiency 126, susceptibility to (OMIM:620931, 1/1)
- FAS (Fas cell surface death receptor): Autoimmune lymphoproliferative syndrome (ORPHA:3261, occasional)
- LMNB2 (lamin B2): Acquired partial lipodystrophy (ORPHA:79087, frequent)
- DCLRE1C (DNA cross-link repair 1C): Omenn syndrome (OMIM:603554, 1/2)
- RAG1 (recombination activating 1): Omenn syndrome (OMIM:603554, 1/2)
- RAG2 (recombination activating 2): Omenn syndrome (OMIM:603554, 1/2)
- IL7R (interleukin 7 receptor): T-B+NK+ severe combined immunodeficiency due to IL-7Ralpha deficiency (ORPHA:169154, occasional)
- RNASEH2B (ribonuclease H2 subunit B): Aicardi-Goutieres syndrome 2 (OMIM:610181)
- ARPC1B (actin related protein 2/3 complex subunit 1B): platelet abnormalities with eosinophilia and immune-mediated inflammatory disease (OMIM:617718)
- EIF2AK3 (eukaryotic translation initiation factor 2 alpha kinase 3): Wolcott-Rallison syndrome (ORPHA:1667, occasional)
- FASLG (Fas ligand): Autoimmune lymphoproliferative syndrome (ORPHA:3261, occasional)
- REL (REL proto-oncogene, NF-kB subunit): immunodeficiency 92 (OMIM:619652, 1/1)
- CASP10 (caspase 10): Autoimmune lymphoproliferative syndrome (ORPHA:3261, occasional)
- XIAP (X-linked inhibitor of apoptosis): X-linked lymphoproliferative disease due to SH2D1A deficiency (OMIM:308240)
- ELF4 (E74 like ETS transcription factor 4): autoinflammatory syndrome, familial, X-linked, Behcet-like 2 (OMIM:301074, 1/3)
- NRAS (NRAS proto-oncogene, GTPase): autoimmune lymphoproliferative syndrome type 4 (OMIM:614470)
- FOCAD (focadhesin): liver disease, severe congenital (OMIM:619991, 1/14)
- ZAP70 (zeta chain of T cell receptor associated protein kinase 70): Combined immunodeficiency due to ZAP70 deficiency (ORPHA:911, occasional)

Genes in whose patients this phenotype was looked for and not seen (1):
- IL27RA (interleukin 27 receptor subunit alpha): Immunodeficiency 134 (Epstein-Barr virus-specific) (OMIM:621405, 0/1)

Phenotype: Increased total lymphocyte count
Increase in the number or proportion of lymphocytes in the blood.
Identifier: HP:0100827
Synonyms: High lymphocyte count; Lymphocytosis
Parent terms: is a Abnormal lymphocyte count
